Bardet-Biedl syndrome 14
Drosophila melanogaster, Alliance of Genome Resources disease annotations

A Bardet-Biedl syndrome that has material basis in homozygous mutation in the CEP290 gene on chromosome 12q21.

Identifier: DOID:0110136
Synonyms: BBS14
Parent terms: is a Bardet-Biedl syndrome
Evidence codes: IEA electronic annotation

Associated genes (2):
- Cep290 (Centrosomal protein 290kDa): implicated via orthology, IEA based on CEP290 (Hsa)
- CG15923 (uncharacterized protein): implicated via orthology, IEA based on TMEM67 (Hsa)
